Organism: Homo sapiens
Source: TISSUES (Jensen lab), knowledge channel; confidence from 1 to 5 (part 2 of 2)
Aspect: BrendaTissueOBO

Genes annotated directly: confidence 4, UniProtKB-RC, continued:
MRPL28, MRPL3, MRPL30, MRPL34, MRPL37, MRPL4, MRPL42, MRPL43, MRPL44, MRPL45, MRPL52, MRPS11, MRPS17, MRPS21, MRPS28, MRPS6, MRRF, MS4A4A, MS4A7, MS4A8, MSANTD4, MSC, MSH2, MSH6, MSI2,
MSL1, MSL2, MSL3, MSLN, MSN, MSRA, MSRB3, MSTO1, MT-ATP6, MT-ATP8, MT-CO1, MT-CO2, MT-CYB, MT-ND1, MT-ND2, MT-ND4L, MT-ND5, MT-ND6, MT1X, MTA2, MTA3, MTAP, MTARC2, MTCH2, MTERF1,
MTERF4, MTFP1, MTFR1L, MTFR2, MTG1, MTHFD1L, MTHFD2, MTIF3, MTMR2, MTMR8, MTO1, MTREX, MTUS1, MTX1, MUC15, MUC16, MUC20, MUC5AC, MUC5B, MUM1, MVB12A, MVD, MX1, MXD1, MXRA5,
MYADM, MYADML2, MYB, MYBBP1A, MYBPH, MYC, MYCBP, MYCL, MYEF2, MYH14, MYH9, MYL12A, MYL12B, MYL6, MYL6B, MYL9, MYLIP, MYLK, MYO18A, MYO19, MYO1A, MYO9A, MYO9B, MYOF, MYORG,
MYRIP, MZF1, MZT2A, N4BP1, N4BP3, NAA15, NAA25, NAA38, NAA40, NAAA, NAB1, NAB2, NABP1, NACA, NACA2, NAF1, NAGA, NAGK, NAIF1, NANS, NAPA, NAPRT, NARF, NASP, NAV2,
NBAS, NBEAL2, NBPF10, NBPF20, NBR1, NCAM1, NCAPD3, NCAPG, NCAPG2, NCAPH, NCAPH2, NCBP1, NCBP2, NCCRP1, NCDN, NCK1, NCK2, NCKAP1, NCKIPSD, NCLN, NCOA2, NCOA7, NCR3LG1, NCS1, NCSTN,
NDE1, NDNF, NDOR1, NDP, NDRG1, NDRG3, NDST1, NDST2, NDUFA10, NDUFA11, NDUFA13, NDUFA5, NDUFAF1, NDUFAF7, NDUFB10, NDUFB4, NDUFB7, NDUFC2, NDUFS2, NDUFS8, NDUFV3, NEBL, NECAB3, NECAP2, NECTIN3,
NECTIN4, NEDD4L, NEDD9, NEK1, NEK11, NEK2, NEK3, NEK6, NELFA, NELFB, NEMF, NEMP1, NENF, NES, NET1, NETO2, NF1, NFASC, NFATC2IP, NFATC4, NFE2L2, NFE2L3, NFIB, NFIC, NFIL3,
NFKB1, NFKBIB, NFKBID, NFKBIZ, NFX1, NGDN, NGLY1, NGRN, NHERF1, NHERF2, NHLRC3, NHP2, NIBAN2, NID1, NID2, NIFK, NIPA2, NIPAL1, NIPAL3, NIPBL, NKAP, NKD1, NKD2, NKIRAS1, NLE1,
NLK, NLRC4, NLRC5, NLRP1, NLRP4, NLRP5, NLRX1, NMB, NME4, NMI, NMNAT1, NMRAL1, NMRK1, NMU, NMUR2, NNAT, NOA1, NOB1, NOC2L, NOC3L, NOC4L, NOD1, NOG, NOL10, NOL11,
NOL9, NONO, NOP14, NOP2, NOP58, NOP9, NOS3, NOSIP, NOSTRIN, NOTCH2NLA, NOTCH4, NOTUM, NOX4, NPAS4, NPAT, NPC1, NPC2, NPDC1, NPHP3, NPM1, NPNT, NPR1, NPS, NPY4R, NR1D1,
NR1H2, NR1H3, NR2C2AP, NR2F1, NR2F6, NR3C1, NRDC, NRF1, NRGN, NRIP3, NRK, NRN1, NRROS, NRSN2, NRXN3, NSD2, NSD3, NSFL1C, NSMAF, NSMCE2, NSUN2, NSUN4, NSUN6, NT5C2, NT5C3A,
NT5DC3, NT5E, NTAQ1, NTF4, NTHL1, NTRK1, NUBP2, NUCB1, NUCKS1, NUDT10, NUDT11, NUDT12, NUDT13, NUDT14, NUDT15, NUDT16, NUDT18, NUDT21, NUDT22, NUDT3, NUDT4, NUDT5, NUDT8, NUFIP2, NUMB,
NUP107, NUP133, NUP188, NUP214, NUP37, NUP58, NUP88, NUS1, NUSAP1, NXF1, NXN, NXT1, NXT2, NYNRIN, OAS1, OAS2, OAT, OBI1, OCIAD2, OCM, OCM2, OCRL, ODAPH, ODF2L, ODR4,
OGA, OGFOD1, OGFOD2, OGFOD3, OGFR, OGN, OGT, OIP5, OLA1, OLAH, OLFML1, OLFML2B, OLIG3, OLR1, OPHN1, OPN3, OPRK1, OPTN, OR51E1, OR7A17, ORAI1, ORAI3, ORC2, ORC3, ORC4,
ORC5, ORC6, ORMDL1, ORMDL3, OSBP, OSBP2, OSBPL3, OSBPL5, OSBPL6, OSBPL8, OSCP1, OSGEP, OSGEPL1, OSGIN1, OSMR, OSR2, OTOGL, OTUD6B, OTULIN, OVCA2, OVGP1, OVOL1, OVOL2, OXGR1, OXLD1,
OXSM, OXTR, P14, P2RX1, P2RX2, P2RY1, P2RY11, P2RY13, P2RY2, P2RY6, P3H3, P4HA3, P4HTM, PABPC4, PABPN1L, PACS1, PACSIN3, PAEP, PAF1, PAFAH1B1, PAFAH1B3, PAICS, PAIP1, PAIP2, PAK1,
PAK2, PAK4, PALB2, PALLD, PAMR1, PAN3, PAPLN, PAPOLA, PAPOLG, PAPPA, PAPPA-AS1, PAPPA2, PAPSS1, PAQR7, PAQR8, PARD3, PARD6B, PARD6G, PARK7, PARN, PARP10, PARP14, PARP2, PARPBP, PARS2,
PATL1, PAX4, PAX8, PAXBP1, PAXIP1, PBLD, PCCA, PCCB, PCDH12, PCDHB11, PCDHB5, PCGF1, PCGF2, PCGF6, PCID2, PCK2, PCLO, PCM1, PCMTD1, PCMTD2, PCNA, PCOLCE, PCSK1N, PCSK2, PCSK6,
PCTP, PCYOX1, PDAP1, PDCD11, PDCD6, PDCD6IP, PDCL, PDE12, PDE1A, PDE4D, PDE4DIP, PDE5A, PDE6D, PDE8A, PDF, PDGFC, PDGFRA, PDIA3, PDIA6, PDK4, PDLIM1, PDLIM2, PDLIM5, PDLIM7, PDPK1,
PDPR, PDXDC1, PDXK, PDXP, PEBP1, PECR, PELI1, PELI3, PELO, PEPD, PERM1, PERP, PEX14, PEX19, PEX26, PEX3, PEX7, PFDN5, PFKFB3, PFKFB4, PFKP, PFN1, PGA3, PGA4, PGA5,
PGAM1, PGAM5, PGAP2, PGAP3, PGC, PGF, PGGT1B, PGK1, PGLS, PGM1, PGM2L1, PGM3, PGR, PGRMC1, PGS1, PHACTR2, PHC2, PHF1, PHF10, PHF20L1, PHF21A, PHF8, PHKB, PHKG2, PHLDA1,
PHLDA2, PHLDA3, PHLDB1, PHLPP1, PHLPP2, PHRF1, PHYKPL, PI3, PI4K2B, PI4KA, PIBF1, PICALM, PID1, PIDD1, PIGG, PIGH, PIGT, PIGY, PIH1D1, PIK3C3, PIK3R1, PIK3R2, PIM2, PINX1, PIP4K2A,
PIP4K2C, PIR, PITPNA, PITRM1, PITX1, PITX2, PJA1, PJA2, PKHD1L1, PKIB, PKM, PKN1, PKN2, PKN3, PKP2, PKP3, PLA2G12A, PLA2G4C, PLA2R1, PLAA, PLAC8, PLAC9, PLAGL1, PLAT, PLAUR,
PLBD1, PLCB1, PLCB2, PLCB3, PLCL2, PLCXD1, PLCXD3, PLD2, PLEC, PLEK2, PLEKHA4, PLEKHA5, PLEKHA7, PLEKHA8, PLEKHF1, PLEKHH1, PLEKHH2, PLEKHH3, PLEKHM1, PLEKHM2, PLGRKT, PLIN2, PLIN3, PLK1, PLK3,
PLLP, PLOD1, PLOD2, PLP1, PLPBP, PLPP2, PLPP3, PLPP7, PLRG1, PLS3, PLSCR1, PLSCR3, PLTP, PLXDC2, PLXNA2, PLXNB2, PLXND1, PMAIP1, PMEL, PMM2, PMPCA, PMVK, PNCK, PNISR, PNKP,
PNMA2, PNMT, PNN, PNO1, PNP, PNPLA4, PNPLA8, PNPT1, PNRC2, POC1A, PODN, PODNL1, POF1B, POFUT3, POGK, POGLUT1, POGLUT3, POGZ, POLA2, POLD3, POLDIP3, POLG2, POLI, POLL, POLM,
POLR1A, POLR1D, POLR1E, POLR2F, POLR2H, POLR2I, POLR2J2, POLR2J3, POLR2K, POLR2M, POLR3A, POLR3B, POLR3K, POM121, POM121C, POMGNT1, POMGNT2, POMP, POMT1, POP7, POT1, POU1F1, POU2F3, POU4F1, POU5F2,
PPA1, PPA2, PPAN, PPARD, PPARG, PPCS, PPDPF, PPHLN1, PPIC, PPID, PPIF, PPIH, PPIL3, PPIP5K1, PPIP5K2, PPM1F, PPM1G, PPOX, PPP1CA, PPP1CB, PPP1CC, PPP1R13L, PPP1R16A, PPP1R21, PPP1R7,
PPP2CA, PPP2R1A, PPP2R2D, PPP2R3B, PPP2R3C, PPP2R5C, PPP4C, PPP4R1, PPP4R2, PPP4R3A, PPP4R3B, PPP4R4, PPP5C, PPP6R2, PPP6R3, PPRC1, PRDM10, PRDM14, PRDM16, PREB, PRELID1, PRELID3B, PRG2, PRICKLE2, PRIMPOL,
PRKAG2, PRKAR1A, PRKAR1B, PRKAR2A, PRKCZ, PRKD1, PRKD2, PRKDC, PRKG1, PRKRA, PRKRIP1, PRLR, PRMT1, PRMT6, PRMT7, PRMT9, PRNP, PROS1, PROX2, PRPF18, PRPF19, PRPF38A, PRPF39, PRPF4, PRPF40A,
PRPF40B, PRPH, PRPS2, PRPSAP2, PRR11, PRR13, PRR16, PRR5L, PRR7, PRRC1, PRRC2C, PRRG1, PRRG4, PRRX2, PRSS23, PRSS36, PRSS8, PRXL2A, PSAT1, PSD4, PSENEN, PSG1, PSG11, PSG2, PSG3,
PSG5, PSG6, PSG8, PSG9, PSIP1, PSMA1, PSMA2, PSMB2, PSMB3, PSMB6, PSMB7, PSMC3IP, PSMD1, PSMD10, PSMD6, PSME2, PSME3, PSME3IP1, PSPC1, PTAFR, PTBP1, PTCD1, PTCD2, PTCHD1, PTER,
PTGDR2, PTGER1, PTGER2, PTGER3, PTGFR, PTGIR, PTGR1, PTGS2, PTK2, PTK7, PTMA, PTN, PTP4A2, PTPA, PTPMT1, PTPN1, PTPN11, PTPN23, PTPN6, PTPN9, PTPRB, PTPRC, PTPRD, PTPRE, PTPRG,
PTRH1, PTRH2, PTTG1IP, PUF60, PUM1, PUM2, PUM3, PUS10, PUS3, PVR, PWWP2B, PXN, PXYLP1, PYCR1, PYCR2, PYGL, PYGO2, PYROXD2, PYURF, PZP, Q86TU3_HUMAN, QARS, QKI, QPRT, QRICH1,
QRSL1, QSOX1, R3HCC1L, R3HDM1, RAB10, RAB11FIP1, RAB11FIP3, RAB12, RAB13, RAB14, RAB15, RAB17, RAB1A, RAB1B, RAB21, RAB22A, RAB23, RAB24, RAB25, RAB29, RAB30, RAB34, RAB35, RAB3D, RAB3GAP1,
RAB4A, RAB5A, RAB5B, RAB6A, RAB7A, RABAC1, RABGAP1, RABL2A, RABL2B, RACGAP1, RACK1, RAD1, RAD18, RAD23B, RAD51, RAD51D, RAD54B, RAD54L2, RAE1, RAF1, RAG2, RAI14, RALBP1, RALGDS, RAN,
RANBP10, RANBP3, RANBP6, RANGRF, RAP1B, RAP1GAP2, RAP2B, RAP2C, RAPGEF1, RARB, RARG, RARS2, RASA1, RASD2, RASGRP3, RASL12, RASSF7, RAVER1, RAVER2, RB1, RB1CC1, RBAK, RBBP4, RBBP8NL, RBCK1,
RBFA, RBFOX2, RBL2, RBM10, RBM12, RBM17, RBM19, RBM22, RBM23, RBM25, RBM27, RBM3, RBM33, RBM41, RBM5, RBM7, RBMX, RBPJ, RBPMS, RBX1, RC3H2, RCAN3, RCBTB1, RCC1L, RCC2,
RCE1, RCN1, RCN2, RDH11, RECQL, RECQL5, REEP3, REEP4, RELL1, RELL2, REM2, REN, REPS1, REST, REV1, REXO2, RFC1, RFC3, RFK, RFT1, RFX5, RGMA, RGMB, RGS10, RGS19,
RGS2, RGS4, RGS5, RGS7BP, RHBDF1, RHBDF2, RHBG, RHCG, RHNO1, RHOBTB1, RHOD, RHOF, RHOT1, RHOT2, RHOXF1, RHPN2, RIC1, RIC8A, RIDA, RILP, RIMKLB, RIN2, RIOK2, RIPK1, RIPOR1,
RIPOR2, RITA1, RLBP1, RLIG1, RLIM, RMDN3, RMI1, RMP64, RNASE1, RNASE11, RNASE6, RNASEH1, RNASEL, RND2, RND3, RNF111, RNF113A, RNF114, RNF115, RNF123, RNF126, RNF13, RNF135, RNF138, RNF144A,
RNF144B, RNF146, RNF149, RNF169, RNF17, RNF170, RNF181, RNF187, RNF19A, RNF20, RNF213, RNF214, RNF216, RNF223, RNF25, RNF31, RNF40, RNF44, RNF7, RNH1, RNLS, RNMT, RNPEP, ROBO1, ROBO2,
ROBO4, ROGDI, RORA, RP2, RPA1, RPAIN, RPE, RPL10, RPL10A, RPL12, RPL14, RPL15, RPL17, RPL22, RPL23, RPL28, RPL29, RPL3, RPL30, RPL32, RPL34, RPL35A, RPL37, RPL39L, RPL41,
RPL6, RPL7A, RPL8, RPL9, RPLP0, RPLP1, RPLP2, RPN1, RPN2, RPRD1A, RPRM, RPS10, RPS11, RPS12, RPS13, RPS14, RPS15, RPS15A, RPS16, RPS17, RPS19, RPS2, RPS20, RPS21, RPS23,
RPS24, RPS25, RPS26, RPS27, RPS27A, RPS28, RPS29, RPS3, RPS3A, RPS4X, RPS4Y1, RPS5, RPS6, RPS6KA3, RPS6KB1, RPS7, RPS8, RPTOR, RRAD, RRAS, RRAS2, RRBP1, RRM1, RRM2B, RRN3,
RRP7A, RRS1, RSAD1, RSBN1, RSBN1L, RSL1D1, RSPH1, RSPO1, RSPO3, RTEL1, RTF1, RTL10, RTN4, RTTN, RUSC1, RUSF1, RUVBL1, RXFP1, RXRA, RXYLT1, RYK, RYR1, RYR2, RYR3, S100A11,
S100A16, S100A2, S100A4, S100A6, S100P, S1PR1, S1PR3, SACK1D, SACK1H, SACM1L, SACS, SAE1, SAMD1, SAMD4A, SAMD4B, SAMD9L, SAMHD1, SAP30BP, SAR1B, SARAF, SARS1, SART1, SART3, SASH1, SAYSD1,
SBF1, SBF2, SBNO1, SBSN, SCAF4, SCAMP3, SCAND3, SCARA3, SCARB2, SCARF1, SCCPDH, SCD, SCFD1, SCFD2, SCIN, SCML2, SCN1B, SCN3A, SCNN1A, SCNN1G, SCO1, SCOC, SCPEP1, SCRN2, SDAD1,
SDC1, SDC4, SDCBP2, SDCCAG8, SDF2, SDF2L1, SDHA, SDHB, SDR39U1, SDR9C7, SDSL, SEC13, SEC16A, SEC16B, SEC23B, SEC23IP, SEC31A, SEC61A1, SEL1L3, SELE, SELENOW, SELPLG, SEMA3F, SEMA4A, SEMA5B,
SEMA7A, SENP1, SENP3, SENP5, SENP7, SENP8, SEPHS1, SEPSECS, SEPTIN10, SEPTIN6, SEPTIN7, SEPTIN8, SERAC1, SERBP1, SERGEF, SERINC2, SERINC3, SERP1, SERPINA1, SERPINB1, SERPINB13, SERPINB2, SERPINB6, SERPINB8, SERPINB9,
SERPINE1, SERPING1, SERPINH1, SERTAD1, SERTAD3, SESN1, SETD3, SETDB1, SETMAR, SETX, SF3A1, SFI1, SFN, SFRP4, SFSWAP, SFTPD, SFXN1, SFXN4, SGCB, SGCD, SGF29, SGK1, SGO1, SGO2, SGPP1,
SGTA, SH2D3A, SH2D3C, SH2D4A, SH3BGRL2, SH3BP1, SH3BP2, SH3BP4, SH3BP5, SH3GL1, SH3GLB1, SH3KBP1, SH3RF1, SH3YL1, SHARPIN, SHB, SHCBP1, SHISA5, SHKBP1, SHMT2, SHTN1, SIDT2, SIGLEC6, SIK3, SIL1,
SINHCAF, SIPA1, SIPA1L2, SIRAL1, SIRAL2, SIRPA, SIRPB1, SIRPG, SIRT7, SIVA1, SKA1, SKA3, SKIC8, SKIL, SKP1, SKP2, SLBP, SLC11A2, SLC12A6, SLC12A9, SLC13A3, SLC15A3, SLC16A10, SLC16A4, SLC16A5,
SLC17A5, SLC18A2, SLC19A1, SLC19A2, SLC19A3, SLC1A1, SLC1A4, SLC20A2, SLC22A11, SLC22A23, SLC23A2, SLC25A10, SLC25A11, SLC25A13, SLC25A17, SLC25A24, SLC25A26, SLC25A3, SLC25A32, SLC25A36, SLC25A37, SLC25A39, SLC25A46, SLC25A5, SLC25A6,
SLC26A11, SLC26A2, SLC27A1, SLC27A2, SLC29A1, SLC29A2, SLC29A3, SLC2A11, SLC2A4RG, SLC2A9, SLC30A2, SLC30A5, SLC30A6, SLC30A7, SLC30A9, SLC31A2, SLC33A2, SLC35A3, SLC35A4, SLC35B2, SLC35C1, SLC35D1, SLC35D2, SLC35E1, SLC35E2B,
SLC35E3, SLC35F6, SLC36A1, SLC38A1, SLC38A9, SLC39A1, SLC39A2, SLC39A3, SLC39A4, SLC39A8, SLC39A9, SLC3A2, SLC40A1, SLC41A2, SLC43A2, SLC44A2, SLC49A4, SLC4A7, SLC4A9, SLC52A1, SLC52A2, SLC52A3, SLC5A3, SLC5A6, SLC61A1,
SLC67A1, SLC67A2, SLC68A1, SLC6A15, SLC6A4, SLC6A6, SLC7A1, SLC7A11, SLC7A4, SLC7A5, SLC7A6OS, SLC7A7, SLC7A8, SLC8A1, SLC9A1, SLC9A6, SLC9A8, SLC9A9, SLCO2B1, SLFN13, SLFN5, SLK, SLMAP, SLPI, SLURP1,
SLX1A, SLX1B, SMAD1, SMAD2, SMAD3, SMAD4, SMAD5, SMAD6, SMAD7, SMAP1, SMARCD2, SMARCD3, SMC5, SMC6, SMIM12, SMIM15, SMIM2, SMN1, SMN2, SMOC2, SMOX, SMPDL3A, SMTN, SMU1, SMUG1,
SMYD5, SNAI2, SNAP23, SNAP47, SNCA, SNF8, SNRNP200, SNRNP40, SNRNP48, SNRNP70, SNRPB2, SNRPD1, SNRPE, SNRPG, SNRPN, SNUPN, SNW1, SNX1, SNX12, SNX13, SNX14, SNX17, SNX18, SNX2, SNX27,
SNX4, SNX5, SNX7, SOAT1, SOCS3, SOCS4, SOCS5, SOD1, SOD2, SON, SORBS1, SORBS3, SOS2, SOX10, SOX13, SOX15, SOX18, SOX4, SP100, SP140, SP140L, SP3, SP4, SP6, SP7,
SPACA9, SPAG7, SPARC, SPARCL1, SPATA20, SPATA24, SPATS2, SPATS2L, SPCS1, SPDL1, SPEG, SPG7, SPHK1, SPHK2, SPIN1, SPIN2B, SPIN4, SPINT1, SPINT2, SPINT3, SPON2, SPOP, SPOUT1, SPP1, SPPL2A,
SPRED2, SPRING1, SPRR1B, SPRY4, SPRYD4, SPSB2, SPTAN1, SPTLC1, SPTLC3, SPX, SQSTM1, SRD5A3, SREBF1, SREK1IP1, SRGAP1, SRP14, SRP54, SRPRA, SRPX, SRPX2, SRRM2, SRSF1, SRSF10, SRSF11, SRSF2,
SRSF3, SRSF6, SRSF7, SRXN1, SSB, SSBP1, SSBP2, SSBP3, SSH3, SSNA1, SSR1, SSR4, SSRP1, SSU72, SSUH2, SSX1, SSX2B, ST3GAL1, ST3GAL3, ST3GAL4, ST3GAL5, ST3GAL6, ST6GAL1, ST6GAL2, ST6GALNAC3,
ST7L, STAC2, STAG1, STAP2, STAR, STARD10, STARD13, STARD3, STARD7, STARD8, STARD9, STAT1, STAT3, STAT5A, STAT6, STAU1, STEAP3, STIL, STIM1, STK11, STK17A, STK17B, STK25, STK3, STK33,
STK38, STK38L, STK40, STN1, STON1, STOX1, STRA13, STRA6, STRADB, STRAP, STRBP, STRIP1, STS, STT3B, STX11, STX16, STX4, STX5, STX7, STYX, SUB1, SUCLA2, SUCLG2, SUDS3, SUGT1,
SULT1A1, SULT1A3, SULT1A4, SULT2B1, SUMF1, SUMF2, SUMO1, SUN1, SUPT4H1, SUPT6H, SUPT7L, SUSD1, SUSD4, SUSD6, SUZ12, SVEP1, SVIP, SVOPL, SWSAP1, SYAP1, SYCP2L, SYDE1, SYNCRIP, SYNE1, SYNE2,
SYNJ1, SYNJ2BP, SYNM, SYPL2, SYT8, SYTL1, SYTL4, SYTL5, TAAR1, TAC3, TACC2, TACO1, TACR1, TACR3, TACSTD2, TADA2B, TAF10, TAF1D, TAF2, TAF3, TAF6, TAF9, TAGLN, TAGLN2, TALDO1,
TAMALIN, TANK, TAOK1, TAOK3, TAPBPL, TARS1, TASP1, TATDN3, TBC1D10B, TBC1D19, TBC1D20, TBC1D22A, TBC1D22B, TBC1D23, TBC1D3, TBC1D3F, TBC1D4, TBC1D9B, TBCA, TBCB, TBCCD1, TBCD, TBK1, TBL3, TBP,
TBPL1, TBXA2R, TCAF1, TCEA1, TCEA2, TCEAL1, TCEAL4, TCF12, TCF15, TCF21, TCF7L2, TCP11L1, TCTN2, TCTN3, TDP1, TDP2, TDRD3, TEAD2, TEAD4, TECPR1, TECR, TEK, TELO2, TEN1, TENM4,
TEPSIN, TES, TET1, TET2, TEX22, TEX261, TFAP2C, TFB2M, TFCP2L1, TFDP2, TFG, TFPI2, TFRC, TGFB1I1, TGFB3, TGFBR1, TGFBR2, TGFBR3, TGIF1, TGIF2, TGM1, TGM2, TGOLN2, THAP11, THAP2,
THAP3, THAP6, THAP8, THBS1, THEM6, THOC1, THOC2, THOC3, THOC5, THOP1, THPO, THRB, THSD1, THSD4, THTPA, THUMPD3, TIA1, TICAM1, TICRR, TIGD5, TIMM13, TIMM17B, TIMM9, TIMP1, TIMP2,
TIMP3, TINAGL1, TINF2, TIPIN, TJAP1, TJP1, TK1, TKFC, TLCD1, TLE2, TLE5, TLL1, TLL2, TLR3, TLR4, TLR6, TLR7, TLR8, TLR9, TM2D2, TM2D3, TM7SF2, TM7SF3, TMA16, TMBIM1,
TMBIM4, TMBIM6, TMC5, TMCO1, TMED3, TMED4, TMED5, TMED7, TMEM100, TMEM106B, TMEM106C, TMEM109, TMEM11, TMEM115, TMEM117, TMEM126A, TMEM127, TMEM128, TMEM131L, TMEM132A, TMEM139, TMEM140, TMEM144, TMEM147, TMEM14B,
TMEM14C, TMEM154, TMEM158, TMEM165, TMEM167B, TMEM168, TMEM170A, TMEM174, TMEM176B, TMEM177, TMEM178A, TMEM179B, TMEM18, TMEM182, TMEM184B, TMEM184C, TMEM186, TMEM192, TMEM196, TMEM200B, TMEM203, TMEM205, TMEM208, TMEM231, TMEM234,
TMEM237, TMEM25, TMEM254, TMEM258, TMEM26, TMEM260, TMEM33, TMEM38A, TMEM39B, TMEM40, TMEM41A, TMEM42, TMEM43, TMEM44, TMEM45B, TMEM54, TMEM59, TMEM69, TMEM70, TMEM74B, TMEM80, TMEM86B, TMEM87A, TMEM88, TMEM9B,
TMIGD2, TMLHE, TMOD1, TMPRSS11B, TMPRSS13, TMPRSS4, TMSB10, TMT1A, TMTC3, TMUB1, TMUB2, TNFAIP2, TNFAIP8, TNFRSF10A, TNFRSF10B, TNFRSF11B, TNFRSF12A, TNFRSF1A, TNFRSF21, TNFRSF25, TNFRSF8, TNFSF10, TNFSF12, TNFSF13, TNFSF13B,
TNFSF15, TNFSF18, TNIK, TNK2, TNKS2, TNNT2, TNPO3, TNS2, TNS4, TOB1, TOB2, TOE1, TOLLIP, TOM1, TOM1L2, TOMM20, TOMM22, TOMM40, TOMM5, TOMM70, TOPORS, TOR1AIP1, TOR2A, TOR3A, TP53BP1,
TP53BP2, TP63, TP73, TPBG, TPCN1, TPD52L2, TPGS1, TPGS2, TPM1, TPM3, TPM4, TPP1, TPRN, TPST2, TPT1, TRA2A, TRA2B, TRAF2, TRAF3IP2, TRAF7, TRAM2, TRAPPC1, TRAPPC11, TRAPPC12, TRAPPC2,
TRAPPC3, TRAPPC6B, TRAPPC9, TRDMT1, TREML2, TRERF1, TRHR, TRIAP1, TRIB3, TRIM11, TRIM16, TRIM2, TRIM25, TRIM28, TRIM3, TRIM34, TRIM41, TRIM43, TRIM48, TRIM51, TRIM52, TRIM56, TRIM58, TRIM6, TRIM62,
TRIM9, TRIML1, TRIML2, TRIP6, TRIT1, TRMT1, TRMT10B, TRMT13, TRMT2B, TRMT44, TRMT6, TRMT61A, TRMT61B, TRMU, TRPC4AP, TRPC6, TRPM7, TRPT1, TRPV6, TRUB2, TSC2, TSC22D1, TSC22D4, TSEN2, TSEN54,
TSFM, TSG101, TSHZ2, TSKU, TSLIG2, TSPAN14, TSPAN3, TSPAN6, TSPO, TSPYL2, TSR3, TST, TTC1, TTC14, TTC3, TTC7A, TTC8, TTF1, TTI1, TTL, TTLL12, TTLL3, TTLL4, TTLL5, TTPAL,
TTYH2, TUBB4A, TUBB4B, TUBB6, TUFM, TUFT1, TUSC2, TUT7, TVP23C, TWF1, TWF2, TWIST1, TWSG1, TXLNA, TXLNG, TXN, TXN2, TXNDC11, TXNDC12, TXNDC17, TXNIP, TXNL4B, TXNRD1, TXNRD2, TYMP,
TYMS, TYW1, TYW2, TYW3, UBA1, UBA2, UBA3, UBA52, UBAC2, UBASH3A, UBASH3B, UBB, UBC, UBE2B, UBE2D2, UBE2D3, UBE2D4, UBE2H, UBE2I, UBE2J2, UBE2K, UBE2M, UBE2N, UBE2Q1, UBE2Q2,
UBE2R2, UBE2V2, UBE2W, UBE3C, UBL5, UBN1, UBN2, UBP1, UBQLN2, UBR1, UBR2, UBR5, UBTF, UBXN1, UBXN2A, UBXN6, UCHL5, UCKL1, UCN, UCN2, UCP2, UEVLD, UFM1, UFSP2, UGDH,
UGP2, UIMC1, UNC119B, UNC45A, UNC50, UNC93A, UNC93B1, UNG, UNKL, UPF1, UPK1B, UPK3B, UPP1, UQCC3, UQCC4, UQCRC1, UQCRC2, UQCRH, URB1, URGCP, URM1, USB1, USF3, USO1, USP1,
USP10, USP13, USP14, USP15, USP18, USP2, USP20, USP21, USP22, USP24, USP25, USP30, USP31, USP32, USP34, USP36, USP39, USP4, USP42, USP46, USP48, USP54, UTP14A, UTP15, UTP25,
UTP4, UXS1, UXT, VAMP1, VAMP7, VARS2, VASN, VAT1, VAX2, VCAM1, VCAN, VCL, VCP, VCPIP1, VDAC2, VDR, VGF, VGLL1, VGLL4, VIM, VIRMA, VIT, VMAC, VMP1, VPS13A,
VPS16, VPS18, VPS26B, VPS29, VPS33B, VPS35, VPS35L, VPS39, VPS50, VPS51, VPS53, VPS54, VPS8, VRTN, VSIG4, VWA1, VWA2, VWA5A, VWF, WASH6P, WASHC3, WASHC4, WBP11, WBP2, WDFY2,
WDFY3, WDHD1, WDR1, WDR11, WDR13, WDR26, WDR33, WDR4, WDR41, WDR5, WDR55, WDR59, WDR70, WDR73, WDR75, WFDC1, WIPF2, WIPI2, WLS, WNT10A, WNT10B, WNT16, WNT2, WNT4, WNT5A,
WNT6, WNT7A, WSB2, WT1, WTAP, WWC1, WWC3, WWOX, WWP2, WWTR1, XAF1, XBP1, XCL1, XCL2, XIAP, XKRX, XPA, XPO1, XPO5, XPOT, XRCC3, XRCC5, XRCC6, XXYLT1, YAP1,
YBX3, YEATS2, YIF1A, YIF1B, YIPF5, YME1L1, YRDC, YTHDF1, YTHDF2, YWHAE, YWHAQ, YWHAZ, YY1AP1, ZBED1, ZBED2, ZBED5, ZBTB1, ZBTB17, ZBTB18, ZBTB20, ZBTB21, ZBTB26, ZBTB35, ZBTB4, ZBTB41,
ZBTB45, ZBTB48, ZBTB49, ZBTB6, ZBTB7B, ZBTB8A, ZC2HC1C, ZC3H11A, ZC3H14, ZC3H15, ZC3H18, ZC3H4, ZC3H7A, ZC3HAV1, ZCCHC17, ZCWPW1, ZDBF2, ZDHHC1, ZDHHC12, ZDHHC13, ZDHHC16, ZDHHC18, ZDHHC20, ZDHHC24, ZDHHC4,
ZDHHC5, ZFAND2B, ZFAND6, ZFAT, ZFP1, ZFP36, ZFP36L1, ZFP42, ZFR, ZFYVE16, ZFYVE19, ZFYVE26, ZFYVE28, ZGPAT, ZGRF1, ZKSCAN2, ZKSCAN3, ZKSCAN8, ZMIZ2, ZMPSTE24, ZMYM4, ZNF114, ZNF117, ZNF12, ZNF134,
ZNF14, ZNF16, ZNF160, ZNF165, ZNF174, ZNF175, ZNF184, ZNF19, ZNF205, ZNF211, ZNF213, ZNF22, ZNF224, ZNF235, ZNF251, ZNF256, ZNF26, ZNF273, ZNF28, ZNF280B, ZNF280D, ZNF281, ZNF282, ZNF292, ZNF3,
ZNF30, ZNF322, ZNF326, ZNF333, ZNF343, ZNF346, ZNF35, ZNF350, ZNF354C, ZNF358, ZNF365, ZNF385A, ZNF395, ZNF397, ZNF398, ZNF408, ZNF41, ZNF415, ZNF416, ZNF419, ZNF420, ZNF428, ZNF43, ZNF430, ZNF431,
ZNF432, ZNF433, ZNF44, ZNF440, ZNF444, ZNF449, ZNF461, ZNF462, ZNF48, ZNF493, ZNF500, ZNF503, ZNF507, ZNF511, ZNF512, ZNF513, ZNF524, ZNF529, ZNF530, ZNF544, ZNF549, ZNF551, ZNF559, ZNF565, ZNF569,
ZNF57, ZNF573, ZNF581, ZNF585A, ZNF585B, ZNF600, ZNF605, ZNF606, ZNF607, ZNF613, ZNF614, ZNF615, ZNF622, ZNF625, ZNF627, ZNF629, ZNF638, ZNF639, ZNF646, ZNF654, ZNF655, ZNF660, ZNF662, ZNF667, ZNF668,
ZNF682, ZNF691, ZNF7, ZNF703, ZNF706, ZNF707, ZNF71, ZNF740, ZNF746, ZNF747, ZNF76, ZNF764, ZNF765, ZNF768, ZNF77, ZNF770, ZNF775, ZNF783, ZNF788P, ZNF799, ZNF8, ZNF821, ZNF823, ZNF83, ZNF839,
ZNF84, ZNF843, ZNF85, ZNF875, ZNF91, ZNFX1, ZNRD2, ZNRF2, ZP2, ZP3, ZP4, ZRANB1, ZRANB2, ZRANB3, ZSCAN16, ZSCAN21, ZSCAN22, ZSCAN23, ZSCAN31, ZSCAN32, ZSCAN4, ZSCAN5A, ZSWIM8, ZUP1, ZWILCH,
ZXDA, ZXDC, ZYG11B, ZYX, ZZZ3

Term: internal female genital organ
The various organs in the female that are concerned with reproduction, including the ovaries, uterine tubes, uterus, and vagina.
Identifier: BTO:0003099
Parent terms: part of female reproductive system
Child terms with annotated genes: vagina (1); ovary (681); oviduct (1); placenta (3083); uterus (1899)
